Disease: anti-basement membrane glomerulonephritis
Species: Rattus norvegicus
Database: Rat Genome Database disease ontology annotations
Description: A Goodpasture syndrome that is characterized by damage to only kidney capillaries.
Identifier: DOID:4780
Synonyms: anti-GBM glomerulonephritis; anti-GBM nephritis; anti-glomerular basement membrane glomerulonephritis
Parent terms: is a glomerulonephritis; is a Goodpasture syndrome
Evidence codes: IDA direct assay; IEP expression pattern; IMP mutant phenotype; ISO sequence orthology

Genes annotated directly (53):
- Agt (angiotensinogen): IEP PMID:21282555; IEP PMID:7550093
- Agtr1a (angiotensin II receptor, type 1a): IEP PMID:21282555
- Bax (BCL2 associated X, apoptosis regulator): IEP PMID:12234300
- Bcl2 (BCL2, apoptosis regulator): IEP PMID:12234300
- Ccl17 (C-C motif chemokine ligand 17): IEP PMID:20071465
- Ccl2 (C-C motif chemokine ligand 2): IEP PMID:17898087; IEP PMID:21894146 | treatment, IDA PMID:20071465
- Ccl22 (C-C motif chemokine ligand 22): treatment, IMP PMID:12651599
- Ccl4 (C-C motif chemokine ligand 4): IEP PMID:17898087
- Ccl5 (C-C motif chemokine ligand 5): IEP PMID:17898087
- Cd274 (CD274 molecule): treatment, ISO PMID:21965585
- Cd40 (CD40 molecule): ISO PMID:15210767
- Cd40lg (CD40 ligand): IMP PMID:15458437
- Cd80 (Cd80 molecule): IMP PMID:10712436
- Cfb (complement factor B): ISO PMID:22492944
- Clu (clusterin): IEP PMID:23791361
- Csf1 (colony stimulating factor 1): treatment, IDA PMID:19242505
- Csf1r (colony stimulating factor 1 receptor): ameliorates, IMP PMID:21519331 | treatment, IDA PMID:19242505
- Ctla4 (cytotoxic T-lymphocyte-associated protein 4): ISO PMID:10712436 | treatment, ISO PMID:8206086
- Cx3cl1 (C-X3-C motif chemokine ligand 1): IEP PMID:19590241
- Cx3cr1 (C-X3-C motif chemokine receptor 1): IEP PMID:19590241
- Cxcl12 (C-X-C motif chemokine ligand 12): IEP PMID:17557270
- Dusp1 (dual specificity phosphatase 1): IEP PMID:8587253
- Fcgr3a (Fc gamma receptor 3A): ISO PMID:19946017
- Gp6 (glycoprotein 6): ISO PMID:20651232
- Il10 (interleukin 10): treatment, IDA PMID:23826305
- Il17a (interleukin 17A): treatment, IDA PMID:23826305
- Il18 (interleukin 18): ISO PMID:22046355
- Il1b (interleukin 1 beta): IEP PMID:9198037; ISO PMID:22046355
- Il1rn (interleukin 1 receptor antagonist): IDA PMID:20071465
- Il4 (interleukin 4): IDA PMID:17898087; IMP PMID:9350645
- Itga4 (integrin subunit alpha 4): treatment, IDA PMID:9032136; IMP PMID:7679412
- Mapk14 (mitogen activated protein kinase 14): IEP PMID:21894146
- Mapk8 (mitogen-activated protein kinase 8): IEP PMID:21894146
- Mif (macrophage migration inhibitory factor): IDA PMID:10780884
- Mmp12 (matrix metallopeptidase 12): IEP PMID:21894146
- Mmp14 (matrix metallopeptidase 14): IEP PMID:10878552
- Nos2 (nitric oxide synthase 2): IEP PMID:21894146
- Nppb (natriuretic peptide B): ISO PMID:11729234
- Pdcd1 (programmed cell death 1): treatment, IEP PMID:21965585
- Pf4 (platelet factor 4): treatment, IEP PMID:7573480
- Ppara (peroxisome proliferator activated receptor alpha): ISO PMID:17888025
- Ptk2b (protein tyrosine kinase 2 beta): IEP PMID:11774117
- Rapgef1 (Rap guanine nucleotide exchange factor 1): IEP PMID:18784646
- RT1-Db1 (RT1 class II, locus Db1): susceptibility, ISO PMID:21569485
- RT1-Hb-ps1 (RT1 class II, locus Hb, pseudogene 1): ISO PMID:21569485
- Selp (selectin P): IDA PMID:21894146
- Slc34a1 (solute carrier family 34 member 1): ISO PMID:19193726
- Slit2 (slit guidance ligand 2): IEP PMID:15215188
- Spp1 (secreted phosphoprotein 1): ISO PMID:20504883
- Syk (spleen associated tyrosine kinase): IMP PMID:21894146
- Tnf (tumor necrosis factor): IEP PMID:21894146
- Vcam1 (vascular cell adhesion molecule 1): ISO PMID:23460853
- Xcl1 (X-C motif chemokine ligand 1): IEP PMID:9717977

Shown not to apply (1):
- Fcgr3a : no association, ISO PMID:19640933
